capecitabine pharmacodynamics pathway
Homo sapiens, Rat Genome Database Pathway Ontology annotations

The pathway of capecitabine-target interaction and of the biochemical or physiological responses to drug. Capecitabine  is used in the treatment of numerous cancers. Genetic variations can cause differences in the response of the organism to the drug.

Identifier: PW:0002133
Parent terms: is a capecitabine drug pathway
Evidence codes: EXP inferred from experiment

Genes annotated directly: EXP from SMPDB (5):
TYMS CDA CES1 SLC28A1 TYMP
